# negative regulation of dopamine secretion

Organism: Gallus gallus
Source: Gene Ontology annotations
Aspect: biological process
Evidence codes: IEA electronic annotation

Any process that stops, prevents, or reduces the frequency, rate or extent of the regulated release of dopamine.

Genes annotated directly (1):
- SYT11 (synaptotagmin 11): involved in, IEA

Identifier: GO:0033602
Synonyms: down regulation of dopamine secretion; down-regulation of dopamine secretion; downregulation of dopamine secretion
Parent terms: is a regulation of dopamine secretion; is a negative regulation of catecholamine secretion
Regulates: negatively regulates dopamine secretion
